Organism: Bos taurus
Source: Gene Ontology annotations
Aspect: cellular component
Evidence codes: IBA biological aspect of ancestor; IEA electronic annotation; ISS sequence or structural similarity

Genes annotated directly (3):
- EML1 (EMAP like 1): colocalizes with, IEA
- KIF18B (kinesin family member 18B): is active in, IBA
- MAP10 (microtubule associated protein 10): is active in, IBA | located in, ISS; IEA

Genes annotated directly: located in, IEA (4):
- AURKB (aurora kinase B)
- CENPE (centromere protein E)
- KIF18A (kinesin family member 18A)
- KIF20B (kinesin family member 20B)

GO term: mitotic spindle midzone
The area in the center of the anaphase spindle consisting of microtubules, microtubule bundling factors and kinesin motors where the spindle microtubules from opposite poles overlap in an antiparallel manner.
Identifier: GO:1990023
Parent terms: is a spindle midzone; part of mitotic spindle
